GO term: cellular response to menadione
Species: Candida albicans SC5314
Database: Gene Ontology annotations
Description: Any process that results in a change in state or activity of a cell (in terms of movement, secretion, enzyme production, gene expression, etc.) as a result of a menadione stimulus. Menadione (also called vitamin K3) is a naphthoquinone having a methyl substituent at the 2-position.
Identifier: GO:0036245
Synonyms: cellular response to vitamin K3
Parent terms: is a cellular response to vitamin K
Aspect: biological process
Evidence codes: IEA electronic annotation

Genes annotated directly (1):
- GLR1 (glutathione-disulfide reductase): acts upstream of or within, IEA
